# Complicated pneumoconiosis

Organism: Homo sapiens
Source: DisGeNET, all sources
Class: Disease or Syndrome

Score below 0.1, mostly text-mined (13):
- IL6 (interleukin 6)
- TNF (tumor necrosis factor)
- APC (APC regulator of Wnt signaling pathway)
- GSTP1 (glutathione S-transferase pi 1)
- GSTT1 (glutathione S-transferase theta 1)
- ICAM1 (intercellular adhesion molecule 1)
- IL1A (interleukin 1 alpha)
- IL1B (interleukin 1 beta)
- MBL2 (mannose binding lectin 2)
- PLAU (plasminogen activator, urokinase)
- VEGFA (vascular endothelial growth factor A)
- SLCO6A1 (solute carrier organic anion transporter family member 6A1)
- GSTK1 (glutathione S-transferase kappa 1)

UMLS: C0340170
